Organism: Sus scrofa
Source: Gene Ontology annotations
Aspect: biological process
Evidence codes: IBA biological aspect of ancestor; IEA electronic annotation; ISS sequence or structural similarity

Genes annotated directly (3):
- SLC11A1 (solute carrier family 11 member 1): involved in, IEA; ISS
- MELTF (melanotransferrin): involved in, IBA; IEA
- INHCA (inhibitor of carbonic anhydrase): involved in, IBA; IEA

Genes annotated directly: involved in, IEA (16):
A0A286ZRK1, A0A287A5K8, A0A287AF21, A0A5G2QZD3, A0A8D2BP27, A0A8W4FB28, A0A8W4FM29, F1RXT0, F1SJA8, FTHL17, FTL, FTMT, I3LP88, LOC102162930, SLC41A2, TFRC

Genes annotated directly: involved in, IEA; IBA (5):
A0A287B9Z5, F1SUK9, FTH1, LTF, TF

Further genes annotated to more specific terms (20):
- FLVCR1 (FLVCR choline and heme transporter 1)
- ABCB6 (ATP binding cassette subfamily B member 6)
- FLVCR2 (FLVCR heme transporter 2)
- HPX (hemopexin)
- SLC25A37 (solute carrier family 25 member 37)
- A0A8W4FMP0
- PGRMC2 (progesterone receptor membrane component 2)
- SLC25A28 (solute carrier family 25 member 28)
- DNM2 (dynamin 2)
- SLC39A8 (solute carrier family 39 member 8)
- SLC46A1 (solute carrier family 46 member 1)
- MMGT1 (membrane magnesium transporter 1)
- SLC48A1 (solute carrier family 48 member 1)
- LMTK2 (lemur tyrosine kinase 2)
- LCN2 (lipocalin 2)
- ABCB7 (ATP binding cassette subfamily B member 7)
- TFR2 (transferrin receptor 2)
- ABCC5 (ATP binding cassette subfamily C member 5)
- SLC40A1 (solute carrier family 40 member 1)
- HFE

GO term: iron ion transport
The directed movement of iron (Fe) ions into, out of or within a cell, or between cells, by means of some agent such as a transporter or pore.
Identifier: GO:0006826
Synonyms: iron transport
Parent terms: is a transition metal ion transport
Child terms with annotated genes: iron import into cell (3); transferrin transport (5); iron ion transmembrane transport (10); iron coordination entity transport (10)
